# malate metabolic process

Organism: Homo sapiens
Source: Harmonizome dataset GO Biological Process Annotations 2023
Set type: biological process
Association: gene-biological process associations from curated gene annotations
Measurement: association by literature curation

The chemical reactions and pathways involving malate, the anion of hydroxybutanedioic acid, a chiral hydroxydicarboxylic acid. The (+) enantiomer is an important intermediate in metabolism as a component of both the TCA cycle and the glyoxylate cycle. (Gene Ontology, GO_0006108)

Genes (8):
ME1, MDH2, MDH1B, ME3, D2HGDH, FH, ME2, MDH1

Link: http://amigo.geneontology.org/amigo/term/GO_0006108
